Organism: Homo sapiens
Source: Harmonizome dataset GO Biological Process Annotations 2015
Set type: biological process

Genes (33):
AXL, AZI2, BATF, BATF2, BATF3, CAMK4, CCL19, CCR7, CD86, CSF2, DCSTAMP, DHRS2, F2RL1, FLT3, GAS6, GATA1, IL4, IRF4, LILRB1, LTBR, LYN, NOTCH2, PRTN3, PSEN1, RBPJ,
RELB, SPI1, TGFB1, TGFBR2, TNFSF9, TRAF6, TREM2, UBD

Set: dendritic cell differentiation
The process in which a precursor cell type acquires the specialized features of a dendritic cell. A dendritic cell is a leukocyte of dendritic lineage specialized in the uptake, processing, and transport of antigens to lymph nodes for the purpose of stimulating an immune response via T cell activation. (Gene Ontology, GO_0097028)
Link: http://amigo.geneontology.org/amigo/term/GO:0097028
